miR-263a-5p
Drosophila melanogaster, TargetScan Fly 7.2

Method: predicted from conserved seed matches in 3' UTRs; 8mer sites are usually the strongest, then 7mer-m8 and 7mer-A1

Predicted targets whose best site is 7mer-a1 (114):
abd-A, Achl, apt, Asap, bbg, beat-IIIc, Best2, BomT1, bora, CARPA, CG10104, CG10512, CG11127, CG1136, CG12213, CG12768, CG13282, CG13907, CG14015, CG14131, CG14275, CG14304, CG14459, CG14830, CG14857,
CG15465, CG15544, CG32037, CG3713, CG4239, CG42637, CG42674, CG4393, CG46307, CG5098, CG5835, CG7536, CG7888, CG8500, CG9107, CG9411, CG9636, CG9701, CG9864, chinmo, chn, Cht6, Cpr49Ag, Cpr56F, CycE,
Cyp12d1-p, Cyp6a18, DAAM, dap, Dap160, Dlic, Dok, DopEcR, dpr6, Dtg, Dyrk2, Dyrk3, ebo, ex, Fas2, fend, fz2, GEFmeso, grh, grn, Gyc76C, Hers, hid, HtrA2, hts,
InR, LanB1, LanB2, metro, MICAL-like, mnb, NaCP60E, nahoda, NFAT, obst-F, Osi4, Osi7, Pi3K21B, Plod, plx, Ppa, Ptp4E, pxb, Ras85D, RasGAP1, reb, repo, robo1, robo2, Sdc,
Sema2b, Set8, Sfmbt, Sgf11, Smyd4-4, Spred, Sras, Tango11, tws, wb, wech, Zdhhc8, zld, ZnT77C

Predicted targets whose best site is 7mer-m8 (77):
ab, Atf-2, CAH9, CanA-14F, CG10208, CG1146, CG14042, CG14408, CG14985, CG16959, CG31176, CG32219, CG34404, CG34461, CG42337, CG42541, CG43187, CG45087, CG46244, CG46311, CG4766, CG5466, CG6686, CG6959, CG6978,
CG8483, CG9795, Chd64, Clk, DIP-alpha, DIP-epsilon, dpr14, Egfr, Ehbp1, enc, fkh, Frl, fz4, gammaTub23C, Gbs-70E, Gp150, Grip, Kr, LIMK1, Lk6, Lnk, luna, magu, Marf, mei-P26,
mew, moody, morgue, msi, Myo31DF, Ndg, Octalpha2R, Opa1, orb, Pak3, para, pdm3, ps, Ptp36E, rhea, sax, Sema5c, Sirt2, Sox102F, SP555, spoon, sr, stj, Swip-1, Ubc7,
unc-5, vkg

Predicted targets whose best site is 8mer (35):
- net (net)
- Diedel3 (Diedel 3)
- Nak (Numb-associated kinase)
- CG10803 (uncharacterized protein)
- CG30083 (uncharacterized protein)
- CG4022 (uncharacterized protein)
- Prx6b (Peroxiredoxin 6b)
- CG11247 (uncharacterized protein)
- TwdlR (TweedleR)
- Ack-like (Activated Cdc42 kinase-like)
- tok (tolkin)
- cno (canoe)
- CG6923 (uncharacterized protein)
- Mes2 (Mesoderm-expressed 2)
- CG12069 (uncharacterized protein)
- Lrt (Leucine-rich tendon-specific protein)
- Larp4B (La-related protein 4B)
- eloF (elongase F)
- CG32052 (uncharacterized protein)
- Tet (Ten-Eleven Translocation (TET) family protein)
- Proc-R (Proctolin receptor)
- RalGPS (Ral GEF with PH domain and SH3 binding motif)
- CG42340 (uncharacterized protein)
- Sema1a (Semaphorin 1a)
- dtn (detonator)
- dally (division abnormally delayed)
- CG4752 (uncharacterized protein)
- fru (fruitless)
- CG2247 (uncharacterized protein)
- pico (pico)
- jim (jim)
- lab (labial)
- dmGlut (Dietary and metabolic glutamate transporter)
- Mical (Molecule interacting with CasL)
- CG34148 (uncharacterized protein)
